Organism: Homo sapiens
Source: miEAA, GO Annotations indirect mature

microRNAs (39):
- hsa-miR-6874-3p
- hsa-miR-4303
- hsa-miR-3612
- hsa-miR-363-5p
- hsa-miR-6884-5p
- hsa-miR-490-3p
- hsa-miR-4329
- hsa-miR-4277
- hsa-miR-6766-5p
- hsa-miR-140-3p
- hsa-miR-4722-5p
- hsa-miR-3614-5p
- hsa-miR-6745
- hsa-miR-148b-5p
- hsa-miR-1293
- hsa-miR-34b-3p
- hsa-miR-4251
- hsa-miR-593-5p
- hsa-miR-485-5p
- hsa-miR-650
- hsa-miR-1827
- hsa-miR-891a-3p
- hsa-miR-3192-5p
- hsa-miR-4478
- hsa-miR-6756-5p
- hsa-miR-7851-3p
- hsa-miR-6500-3p
- hsa-miR-4483
- hsa-miR-539-5p
- hsa-miR-2467-3p
- hsa-miR-3929
- hsa-miR-3180-5p
- hsa-miR-6761-5p
- hsa-miR-1910-3p
- hsa-miR-17-5p
- hsa-miR-136-5p
- hsa-miR-4257
- hsa-miR-6165
- hsa-miR-6511a-5p

microRNA set: positive regulation of translational initiation in response to stress (GO:0032058)
